Organism: Rattus norvegicus
Source: Gene Ontology annotations
Aspect: biological process
Evidence codes: IDA direct assay; ISO sequence orthology; ISS sequence or structural similarity; NAS non-traceable author statement

Genes annotated directly (7):
- Aqp7 (aquaporin 7): involved in, IDA PMID:9252401
- Slc14a1 (solute carrier family 14 member 1 (Kidd blood group)): acts upstream of or within, ISO | involved in, IDA PMID:8982255
- Aqp8 (aquaporin 8): involved in, ISS; ISO; ISS PMID:9299432
- Aqp3 (aquaporin 3 (Gill blood group)): acts upstream of or within, ISO
- Upk3a (uroplakin 3A): acts upstream of or within, ISO
- Slc14a2_v3: involved in, IDA PMID:10215321; NAS PMID:11267655
- Slc14a2 (solute carrier family 14 member 2): involved in, IDA PMID:10215321; NAS PMID:11267655

Shown not to apply (1):
- Aqp11 (aquaporin 11): involved in, IDA PMID:16650285; ISO

Further genes annotated to more specific terms (5):
- Aqp10 (aquaporin 10)
- Aqp9 (aquaporin 9)
- Pou3f3 (POU class 3 homeobox 3)
- Slc12a1 (solute carrier family 12 member 1)
- Umod (uromodulin)

GO term: urea transport
The directed movement of urea into, out of or within the cell. Urea is the water-soluble compound H2N-CO-NH2.
Identifier: GO:0015840
Parent terms: is a one-carbon compound transport; is a nitrogen compound transport
Child terms with annotated genes: urea transmembrane transport (11)
